# spinocerebellar ataxia 5

Organism: Danio rerio
Source: Alliance of Genome Resources disease annotations
Evidence codes: IEA electronic annotation

An autosomal dominant cerebellar ataxia that is characterized by the early-onset of cerebellar signs and eye movement abnormalities with a very slow disease progression, and has material basis in mutation in the SPTBN2 gene.

Associated genes (3):
- sptb (spectrin, beta, erythrocytic): implicated via orthology, IEA based on β-Spec (Dme)
- sptbn2 (spectrin, beta, non-erythrocytic 2): implicated via orthology, IEA based on SPTBN2 (Hsa), Sptbn2 (Mmu)
- sptbn1 (spectrin, beta, non-erythrocytic 1): implicated via orthology, IEA based on β-Spec (Dme)

Identifier: DOID:0050882
Synonyms: SCA5; spinocerebellar ataxia type 5
Parent terms: is a autosomal dominant cerebellar ataxia
